# abnormality of the helix

Organism: Homo sapiens
Source: Harmonizome dataset HPO Gene-Disease Associations
Set type: phenotype
Association: gene-phenotype associations by mapping disease genes to disease phenotypes
Measurement: association by data aggregation

An abnormality of the helix. The helix is the outer rim of the ear that extends from the insertion of the ear on the scalp (root) to the termination of the cartilage at the earlobe. (Human Phenotype Ontology, HP_0011039)

Genes (66):
KAT6B ADAMTSL2 FBN2 AMER1 A2ML1 HSPG2 FREM2 ABCD3 CPT2 PLCB4 RAF1 RB1 SALL1 KRAS SLC6A8 DIS3L2 ARVCF COMT BRAF GP1BB GPC4 SOS1 CHD7 TCTN3 BHLHA9
FGFR2 NAA10 TBX1 KANSL1 PEX5 TWIST1 TFAP2A PIGN NIPAL4 EFTUD2 HIRA LIPN GPC3 NRAS GNAI3 TGM1 TCF4 UFD1 ACTB PIGA NF1 ALOX12B PIGL MED12 CYP4F22
NFIX PEX1 SEMA3E GRIP1 FGF10 FRAS1 MAP2K2 BMP2 FAM111A MAP2K1 SLC26A2 RIT1 FGFR3 NDP PTPN11 ABCA12

Link: http://compbio.charite.de/hpoweb/showterm?id=HP:0011039
